Gene list: 7-Hydroxy-3-oxocholanoic acid
Species: Homo sapiens
Database: Harmonizome dataset HMDB Metabolites of Enzymes
Link: http://www.hmdb.ca/metabolites/HMDB00460
Set type: metabolite
Association: protein-metabolite associations by manual literature curation
Measurement: association by literature curation

Genes (9):
ABCB11, SLC10A2, ABCC3, SLCO4A1, SLCO1A2, SLCO1B3, SLC10A1, FABP6, SLCO1B1
